Organism: Caenorhabditis elegans
Source: Alliance of Genome Resources disease annotations
Evidence codes: IEA electronic annotation

Associated genes (2):
- dgn-1 (Dystroglycan 1): implicated via orthology, IEA based on DAG1 (Hsa)
- dgn-2 (Peptidase S72 domain-containing protein): implicated via orthology, IEA based on DAG1 (Hsa)

Disease: congenital muscular dystrophy-dystroglycanopathy type A9
A congenital muscular dystrophy-dystroglycanopathy type A that has material basis in homozygous or compound heterozygous mutation in DAG1 on 3p21.31.
Identifier: DOID:0111232
Synonyms: congenital muscular dystrophy-dystroglycanopathy with brain and eye anomalies type A9; MDDGA9; Muscular Dystrophy-Dystroglycanopathy (congenital with brain and eye anomalies), type A, 9; WALKER-WARBURG SYNDROME OR MUSCLE-EYE BRAIN DISEASE, DAG1-RELATED
Parent terms: is a congenital muscular dystrophy-dystroglycanopathy type A
